ZNF165 (zinc finger protein 165)
Homo sapiens, GTRD 20.06

Method: at least one ChIP-seq meta-cluster of the factor in the promoter, -1000 to +100 bp from the transcription start site

Bound genes (93):
LRRC71, PRSS12, CDKN1C, STRIP1, RASSF1-AS1, FGF9, SAC3D1, GPR39, SLC22A5, AP001267.4, ERI1, PISD, BTG1, OPLAH, RCAN1, SEPHS1, ZNF503-AS2, SPPL2A, ZFAS1, ENSG00000111671, UBQLN1, ZMPSTE24, FBF1, PTEN, ENSG00000277830,
CDC123, SEC24D, ENSG00000158169, ENSG00000259943, ATF6-DT, ABCC4, AC005786.2, MTCL2, ENSG00000245904, LINC01843, YARS1, IZUMO4, CST3, AC067750.1, PPP1R12C, AC010997.3, ST3GAL6, RAB10, LINC01730, PTPRG, ECI1, ENSG00000226472, UQCC1, LINC03052, MOB3A,
SLC17A5, MIRLET7IHG, RICTOR, ATL2, MFSD12, ENSG00000274760, TBC1D4, TMEM179B, UBQLN1-AS1, MIR137HG, MIDN, ADPGK, ITM2C, SNORD12C, ATF6, STK10, GARNL3, CMTR1, ZNF7, TCEANC2, CYP1B1, IQCN, NMRK1, PTPN1, BMPR1A,
RPS14, ZNFX1, TMTC4, POFUT4, RFC2, ENSG00000215440, CYP2R1, MYLK, NUDT5, ITGB2, EML6, SPAG1, CDKN1B, ENSG00000239445, ANKRD33BP1, RIN3, ESYT2, ABCB6
